Set: tongue muscle
Species: Homo sapiens
Database: Harmonizome dataset TISSUES Text-mining Tissue Protein Expression Evidence Scores
Set type: tissue
Association: protein-tissue associations from automated text-mining of biomedical literature
Measurement: association by text-mining

Genes (67):
- MUSK (muscle associated receptor tyrosine kinase)
- MYF5 (myogenic factor 5)
- MYOG (myogenin)
- MYOD1 (myogenic differentiation 1)
- MYH6 (myosin heavy chain 6)
- SERPINB3 (serpin family B member 3)
- CAMK2D (calcium/calmodulin dependent protein kinase II delta)
- FOXN3 (forkhead box N3)
- MYF6 (myogenic factor 6)
- PABPN1 (poly(A) binding protein nuclear 1)
- CYP26B1 (cytochrome P450 family 26 subfamily B member 1)
- MYRF (myelin regulatory factor)
- FGF10 (fibroblast growth factor 10)
- CST7 (cystatin F)
- ATP2B4 (ATPase plasma membrane Ca2+ transporting 4)
- CTSC (cathepsin C)
- SLN (sarcolipin)
- MPI (mannose phosphate isomerase)
- TGFBR2 (transforming growth factor beta receptor 2)
- MYH1 (myosin heavy chain 1)
- FGF6 (fibroblast growth factor 6)
- SHF (Src homology 2 domain containing F)
- WNT1 (Wnt family member 1)
- PIGY (phosphatidylinositol glycan anchor biosynthesis class Y)
- OMD (osteomodulin)
- DNAJC5 (DnaJ heat shock protein family (Hsp40) member C5)
- PAX3 (paired box 3)
- SIGLEC10 (sialic acid binding Ig like lectin 10)
- TBX1 (T-box transcription factor 1)
- ATP2B1 (ATPase plasma membrane Ca2+ transporting 1)
- NKX2-5 (NK2 homeobox 5)
- ACHE (acetylcholinesterase (Yt blood group))
- BMP3 (bone morphogenetic protein 3)
- ACVR2A (activin A receptor type 2A)
- HSF4 (heat shock transcription factor 4)
- TBX3 (T-box transcription factor 3)
- FST (follistatin)
- ATP2A1 (ATPase sarcoplasmic/endoplasmic reticulum Ca2+ transporting 1)
- CYP26A1 (cytochrome P450 family 26 subfamily A member 1)
- CACNA1S (calcium voltage-gated channel subunit alpha1 S)
- SCN4A (sodium voltage-gated channel alpha subunit 4)
- TGFB2 (transforming growth factor beta 2)
- ENPEP (glutamyl aminopeptidase)
- GRIK1 (glutamate ionotropic receptor kainate type subunit 1)
- MYBPC1 (myosin binding protein C1)
- FGFR4 (fibroblast growth factor receptor 4)
- CHRNA4 (cholinergic receptor nicotinic alpha 4 subunit)
- OPRM1 (opioid receptor mu 1)
- MMP11 (matrix metallopeptidase 11)
- KL (klotho)
- HTR1A (5-hydroxytryptamine receptor 1A)
- GRIA4 (glutamate ionotropic receptor AMPA type subunit 4)
- WNT5A (Wnt family member 5A)
- FOS (Fos proto-oncogene, AP-1 transcription factor subunit)
- MYEF2 (myelin expression factor 2)
- ATP2A2 (ATPase sarcoplasmic/endoplasmic reticulum Ca2+ transporting 2)
- ATF3 (activating transcription factor 3)
- MC4R (melanocortin 4 receptor)
- NOS1 (nitric oxide synthase 1)
- SLC17A6 (solute carrier family 17 member 6)
- ISL1 (ISL LIM homeobox 1)
- ABL1 (ABL proto-oncogene 1, non-receptor tyrosine kinase)
- FGF4 (fibroblast growth factor 4)
- SRF (serum response factor)
- GNA15 (G protein subunit alpha 15)
- GNA11 (G protein subunit alpha 11)
- TIMP3 (TIMP metallopeptidase inhibitor 3)
